# T64-Ovaries Female 1W

Organism: Rattus norvegicus
Source: Enrichr library MoTrPAC 2023
Set type: genes responding to endurance training in rat tissues
Resource: https://motrpac-data.org/

Up-regulated or higher (11):
- Lrp3 (LDL receptor related protein 3)
- Hoxa11 (homeobox A11)
- Rplp1l3 (ribosomal protein lateral stalk subunit P1 like 3)
- Arl3 (ARF like GTPase 3)
- Dpy30 (dpy-30 histone methyltransferase complex regulatory subunit)
- Fyttd1 (forty-two-three domain containing 1)
- Cbx3 (chromobox 3)
- Hmgb1 (high mobility group box 1)
- Pdk3 (pyruvate dehydrogenase kinase 3)
- Col17a1 (collagen type XVII alpha 1 chain)
- Hsd11b2 (hydroxysteroid 11-beta dehydrogenase 2)

Down-regulated or lower (46):
AABR07058476.1, AABR07060994.1, AABR07065699.1, Abca3, Angpt1, Camta1, Card9, Cd300a, Cd300lf, Fgd3, Ghdc, Gpnmb, Hk3, Itgal, Itgb2, Lrrc4, Lst1, Maf, Ncf1, Onecut2, Pdzrn4, Pigg, Plekhm3, Plxna1, Podnl1,
Prkab1, Ptafr, Ptpro, Rpp25, Sema4d, Slc29a2, Slc43a2, Slc51a, Slc6a12, Sphk2, Stat4, Stk10, Stoml1, Tcirg1, Tecpr1, Tlr9, Tns3, Usp17l8, Vps13c, Vtcn1, Wnt10b
